Organism: Homo sapiens
Source: ChIP-Atlas target genes
Method: ChIP-seq peaks within 1 kb of the transcription start site, averaged over public experiments; at most 1,000 genes are listed

Genes ranked by mean peak score (22):
- H4C8 (H4 clustered histone 8)
- PHYH (phytanoyl-CoA 2-hydroxylase)
- ILF2 (interleukin enhancer binding factor 2)
- RAPH1 (Ras association (RalGDS/AF-6) and pleckstrin homology domains 1)
- MTRNR2L2 (MT-RNR2 like 2 (pseudogene))
- CRYBB2 (crystallin beta B2)
- PAXBP1 (PAX3 and PAX7 binding protein 1)
- ZMYM3 (zinc finger MYM-type containing 3)
- BAIAP2L2 (BAR/IMD domain containing adaptor protein 2 like 2)
- PTEN (phosphatase and tensin homolog)
- UCP1 (uncoupling protein 1)
- TH (tyrosine hydroxylase)
- SOCS1 (suppressor of cytokine signaling 1)
- ERBB3 (erb-b2 receptor tyrosine kinase 3)
- KLF17 (KLF transcription factor 17)
- NFE2L2 (NFE2 like bZIP transcription factor 2)
- CAV1 (caveolin 1)
- LGMN (legumain)
- KLF6 (KLF transcription factor 6)
- SOD1 (superoxide dismutase 1)
- MYC (MYC proto-oncogene, bHLH transcription factor)
- CXCL11 (C-X-C motif chemokine ligand 11)

Factor: PARK7 (Parkinsonism associated deglycase)
